Vibrio cholerae MO10: curated Gene Ontology annotations
Source: UniProt-GOA
Evidence codes: IDA direct assay; ISS sequence or structural similarity

nor-spermidine biosynthetic process (biological process, GO:0045312)
- nspC (Carboxynorspermidine/carboxyspermidine decarboxylase): involved in, ISS

regulation of single-species biofilm formation (biological process, GO:1900190)
- nspC: involved in, IDA PMID:22239666

spermidine biosynthetic process (biological process, GO:0008295)
- nspC: involved in, ISS

carboxy-lyase activity (molecular function, GO:0016831)
- nspC: enables, ISS

protein homodimerization activity (molecular function, GO:0042803)
- nspC: enables, ISS

pyridoxal phosphate binding (molecular function, GO:0030170)
- nspC: enables, ISS
